Organism: Homo sapiens
Source: Rat Genome Database disease ontology annotations
Evidence codes: IAGP association of genotype and phenotype

Genes annotated directly (1):
- DLG3 (discs large MAGUK scaffold protein 3): IAGP from ClinVar; IAGP from OMIM; IAGP from ClinVar PMID:25741868; 1 more

Disease: non-syndromic X-linked intellectual disability 90
A non-syndromic X-linked intellectual disability characterized by moderate to severe intellectual disability that has material basis in hemizygous mutation in the DLG3 gene on chromosome Xq13.1.
Identifier: DOID:0112041
Synonyms: DLG3-RELATED CONDITION; DLG3-related disorder; INTELLECTUAL DISABILITY, X-LINKED 90; MRX90; XLID90; X-linked intellectual developmental disorder 90
Parent terms: is a non-syndromic X-linked intellectual disability; is a X-linked recessive disease
